GO term: nephric duct morphogenesis
Species: Danio rerio
Database: Gene Ontology annotations
Description: The process in which the anatomical structures of the nephric duct are generated and organized. A nephric duct is a tube that drains a primitive kidney.
Identifier: GO:0072178
Parent terms: is a epithelial tube morphogenesis; part of nephric duct development
Child terms with annotated genes: pronephric duct morphogenesis (5)
Aspect: biological process
Evidence codes: ISS sequence or structural similarity

Genes annotated directly (1):
- lhx1a (LIM homeobox 1a): involved in, ISS

Further genes annotated to more specific terms (5):
irx3b, stx16, ift56, slc12a3, inpp5b
